# calcium ion import

Organism: Gallus gallus
Source: Gene Ontology annotations
Aspect: biological process
Evidence codes: IBA biological aspect of ancestor; IEA electronic annotation

The directed movement of calcium ions into a cell or organelle.

Genes annotated directly (4):
- CACNA1B (calcium voltage-gated channel subunit alpha1 B): involved in, IBA
- CACNA1F (calcium voltage-gated channel subunit alpha1 F): involved in, IBA
- CACNA1G (calcium voltage-gated channel subunit alpha1 G): involved in, IBA; IEA
- CACNA1S (calcium voltage-gated channel subunit alpha1 S): involved in, IBA

Genes annotated directly: involved in, IEA (9):
- CACNB2 (calcium voltage-gated channel auxiliary subunit beta 2)
- TRPV4 (transient receptor potential cation channel subfamily V member 4)
- TRPC4 (transient receptor potential cation channel subfamily C member 4)
- SLC24A5 (solute carrier family 24 member 5)
- GCK (glucokinase)
- MCUR1 (mitochondrial calcium uniporter regulator 1)
- CACNA1D (calcium voltage-gated channel subunit alpha1 D)
- SLC24A2 (solute carrier family 24 member 2)
- CACNA1H (calcium voltage-gated channel subunit alpha1 H)

Further genes annotated to more specific terms (11):
- TRPV2 (transient receptor potential cation channel subfamily V member 2)
- SLC24A4 (solute carrier family 24 member 4)
- CACNA1I (calcium voltage-gated channel subunit alpha1 I)
- TRPV1 (transient receptor potential cation channel subfamily V member 1)
- TRPM2 (transient receptor potential cation channel subfamily M member 2)
- SLC24A1 (solute carrier family 24 member 1)
- TRPM1 (transient receptor potential cation channel subfamily M member 1)
- TRPV3 (transient receptor potential cation channel subfamily V member 3)
- TRPV6 (transient receptor potential cation channel, subfamily V, member 6)
- CACNA1C (calcium voltage-gated channel subunit alpha1 C)
- CACNA1E (calcium voltage-gated channel subunit alpha1 E)

Identifier: GO:0070509
Synonyms: calcium ion uptake
Parent terms: is a calcium ion transport
Child terms with annotated genes: calcium ion import across plasma membrane (15)
